GO term: protein autosumoylation
Species: Homo sapiens
Database: Gene Ontology annotations
Description: The sumoylation by a protein of one or more of its own amino acid residues, or residues on an identical protein.
Identifier: GO:1990466
Synonyms: protein auto-sumoylation; protein self-sumoylation
Parent terms: is a protein sumoylation
Aspect: biological process
Evidence codes: IMP mutant phenotype

Genes annotated directly (1):
- ZBED1 (zinc finger BED-type containing 1): involved in, IMP PMID:27068747
